coreceptor activity
Drosophila melanogaster, Gene Ontology annotations

Combining with an extracellular or intracellular messenger, and in cooperation with a nearby primary receptor, initiating a change in cell activity.

Identifier: GO:0015026
Parent terms: is a signaling receptor activity
Aspect: molecular function
Evidence codes: IDA direct assay; IEA electronic annotation; IGI genetic interaction; IMP mutant phenotype

Genes annotated directly (9):
- arr (arrow): enables, IGI with wg (part of canonical Wnt signaling pathway; occurs in plasma membrane; has input fz2; has input wg) PMID:12729465
- boi (brother of ihog): enables, IGI with ptc (has input ptc; has input hh; part of smoothened signaling pathway) PMID:16630821
- ihog (interference hedgehog): enables, IGI with ptc (has input ptc; has input hh; part of smoothened signaling pathway) PMID:16630821
- Ir25a (Ionotropic receptor 25a): enables, IMP PMID:21220098; IEA
- Ir76b (Ionotropic receptor 76b): enables, IDA PMID:21220098; IDA PMID:27982028; IDA PMID:34867202; IEA
- Ir8a (Ionotropic receptor 8a): enables, IDA (has input Ir84a) PMID:21220098; IEA
- kirre (kin of irre): enables, IGI with side-IV (has input side-IV; part of synapse assembly; occurs in presynaptic membrane) PMID:38381608
- Orco (Odorant receptor co-receptor): enables, IDA PMID:15339651; IMP PMID:26416146
- Tehao (tehao): enables, IDA PMID:11881810

Shown not to apply (1):
- cv-d (crossveinless d): enables, IDA PMID:22573617
